Organism: Homo sapiens
Source: Gene Ontology annotations
Aspect: cellular component
Evidence codes: IDA direct assay; IEA electronic annotation; IPI physical interaction; NAS non-traceable author statement

Genes annotated directly (5):
- NXT2: part of, IPI PMID:25416956; IPI PMID:32296183; IEA
- NXF2: part of, NAS PMID:11073998; IPI PMID:32296183; IEA
- NXF3: part of, IDA PMID:11545741; IPI PMID:25416956; IEA
- NXF1: part of, IPI PMID:25628361; IEA
- NXT1: part of, IPI PMID:25628361; IEA

GO term: nuclear RNA export factor complex
A protein complex that contains two proteins (know in several organisms, including Drosophila, as NXF1 and NXF2) and is required for the export of the majority of mRNAs from the nucleus to the cytoplasm; localized in the nucleoplasm and at both the nucleoplasmic and cytoplasmic faces of the nuclear pore complex; shuttles between the nucleus and the cytoplasm.
Identifier: GO:0042272
Synonyms: Mex67-Mtr2 complex; NXF1-NXT1 complex; TAP-p15 complex
Parent terms: is a nuclear protein-containing complex
